# PLAG1 (PLAG1 zinc finger)

Organism: Homo sapiens
Source: ChEA3 tissue library, lung
Content: genes co-expressed with the factor in samples of this tissue

Co-expressed genes (300):
LYPD4, HTATSF1P1, CACNA1A, BROX, LRRC4C, RP11-324H7.1, SLC4A1, CDKL1, EEF1A1P31, FOXP2, CTD-2299E8.1, RP3-455H14.1, EMX2, ZNF280B, TTC39C, RP11-820K3.2, SLC26A4, FAM76A, RP11-703I16.3, DPP6, AMER3, PPM1N, AC091493.1, OR8B7P, GPR83,
SLC25A48, KXD1, SLC2A4, RP11-484L7.1, SLC60A2P1, UBTFL11, SSH1, PCDHGA10, FGF12, BPNT1, KLLN, RP1-34L19.1, PPARA, RSRC1, SLC17A8, MDGA2, ZNF320, ZNF66, ZNF414, GPLD1, RHD, SIX3, SLC30A7, RP11-123C21.2, RNF150,
AC000367.1, SFI1, PCNX2, GDPGP1, RSKR, ZNF268, KLHL30, MOGAT3, ENPP1, USP27X, HNRNPA1P40, TRIM72, RP11-503N18.5, AC013470.6, DSTNP1, SNAPC3, NOG, LLNLF-187D8.1, CTD-2062F14.2, PCDHGB6, ZNF836, SUZ12P1, ARID3A, CT55, KCNJ3,
LGI1, SPATA17, NKX3-1, AC074141.3, MTHFD2P1, PRCP, RAD52, GCNT4, MEMO1, GABBR2, RP11-334E6.2, FBXL17, NEK8, ALG14, RND2, NIFKP4, SLITRK1, SDC3, RP11-628J14.1, RPS2P45, SERAC1, ACVR2A, NR6A1, DPF3, CELF5,
ADNP, ZSCAN4, ZC2HC1C, PPIL6, DLX6, WIPF3, DAAM1, RPS3AP46, MYADML, CYCSP35, BAP1, GDF11, SCYL3, THAP5, DCLRE1C, SHROOM1, RP11-451G4.2, IBA57, TRIM59, B3GAT2, MIX23, ZNF969P, PLD5, ZNF333, ANKS4B,
ZSWIM1, SCUBE1, PCSK6, ZNF285, EFR3B, RP5-994D16.11, MARVELD3, NOX4, GCM1, U2AF1L4, NPAS3, PEAK3, PAK5, IL5RA, PDZD7, CCNDBP1, PCDHB1, ZNF578, GPR35, CELF4, PIGX, RPS14P4, DR1, LRRC37A, CACNA1E,
PDE11A, USF1, CEP41, GPM6B, OR8B5P, ZNF483, SPATA4, PITX1, MYH7B, NTNG1, FKBP9P1, IL1RAPL1, RP11-480O10.2, SLC35F1, SULT1A1, RP11-179A10.2, ZNF284, THRB, LMOD3, AC002429.5, ZBTB20, KB-1980E6.2, HMGN1P14, LRRC19, SYT12,
AC008686.1, FAM184B, MSX1, FADS3, RBFOX3, OR7E55P, AC083899.1, FAM124A, ZNF546, RHOXF2B, CRPPA, CFAP251, CCNC, ZNF570, BCL10, SYCP3, AC136352.2, RRN3P3, MS4A10, C2orf68, RBM22P2, ACVR2B, TIPE1, RP11-566K19.11, GBP1P1,
OR7E126P, BCDIN3D, GUSBP9, INTS6, GOLGA6L17P, ZNG1E, CNR2, SALL4, RNF122, RAB12, PRAMEF17, RP11-428P16.2, ASGR1, LPIN3, MIXL1, RP11-350G24.2, STK31, CTD-2547E10.3, KLHL34, TOX4, METTL16, SCN2B, CSF2RA, HINT3, DNASE1,
RPLP0P2, SLC13A1, SPMIP5, SKIDA1, ZNF688, GJD2, BAG4, BTBD7P1, CNTLN, ZNF492, TWIST1, RP4-569D19.5, INPP5F, RP4-791C19.1, PLEKHA3, TUBGCP4, DAW1, CPEB1, RPL32P3, CICP27, DCUN1D3, AFMID, SLITRK5, RPL12P40, GXYLT2,
RP13-395E19.2, SLC29A4, SEC63P2, PTGIR, FAM120A2P, PGBD4, MTND5P27, FAM234B, ME2, TNRC6B, SOX11, GDNF, DNAJB5P1, CADPS, CH507-396I9.7, ARIH1, RP11-1198D22.1, HS3ST3B1, CNDP1, SENP5, TCEANC, ZNF286B, CH17-39B16.5, NPM1P11, HOMER2,
RAB2B, TIMM50, UBTFL9, SRGAP2B, FOXO3B, RP5-928E24.4, RP11-462H3.2, RP11-113I24.1, NANOS1, ICA1L, SCRG1, GSTM3, RP11-93O17.2, CAMK2B, TMEM41A, HSP90AB7P, OPRK1, CCNI2, KBTBD6, FOXB1, COMP, BTBD9, ZNF385D, SHOX, CTC-479C5.12
